Gene set: GOBP_NEGATIVE_REGULATION_OF_CIRCADIAN_SLEEP_WAKE_CYCLE_SLEEP
Species: Homo sapiens
Database: MSigDB 2026.2.Hs, GO biological process
Description: negative regulation of circadian sleep/wake cycle, sleep
Exact source: GO:0042321

Members (5):
ADORA1, CRH, DRD2, GHRL, PTGER1
